# amyotrophic lateral sclerosis type 1

Organism: Homo sapiens
Source: Rat Genome Database disease ontology annotations
Evidence codes: EXP inferred from experiment; IAGP association of genotype and phenotype; ISO sequence orthology; ISS sequence or structural similarity

An amyotrophic lateral sclerosis that has material basis in mutation in the SOD1 gene on chromosome 21. The most common type of familial ALS.

Genes annotated directly (58):
- BCL2L1 (BCL2 like 1): EXP from CTD PMID:11796754
- BSG (basigin (Ok blood group)): EXP from CTD PMID:11796754
- CALB2 (calbindin 2): EXP from CTD PMID:11796754
- CASP1 (caspase 1): EXP from CTD PMID:11796754
- CD68 (CD68 molecule): EXP from CTD PMID:11796754
- CD7 (CD7 molecule): EXP from CTD PMID:11796754
- CLU (clusterin): EXP from CTD PMID:11796754
- CNTF (ciliary neurotrophic factor): EXP from CTD PMID:11951178
- CREBBP (CREB binding lysine acetyltransferase): EXP from CTD PMID:11796754
- CST3 (cystatin C): EXP from CTD PMID:11796754
- CTSD (cathepsin D): EXP from CTD PMID:11796754
- DBX1 (developing brain homeobox 1): EXP from CTD PMID:11796754
- DCTN1 (dynactin subunit 1): EXP from CTD; IAGP from ClinVar; IAGP from OMIM; 21 more
- FGF6 (fibroblast growth factor 6): EXP from CTD PMID:11796754
- FMO1 (flavin containing dimethylaniline monoxygenase 1): EXP from CTD PMID:17127561
- FOLH1 (folate hydrolase 1): treatment, ISO PMID:12876198
- FOS (Fos proto-oncogene, AP-1 transcription factor subunit): EXP from CTD PMID:11796754
- GABRA1 (gamma-aminobutyric acid type A receptor subunit alpha1): EXP from CTD PMID:11796754
- GBX2 (gastrulation brain homeobox 2): EXP from CTD PMID:11796754
- GDI1 (GDP dissociation inhibitor 1): EXP from CTD PMID:11796754
- GFAP (glial fibrillary acidic protein): EXP from CTD PMID:11796754
- GRIA3 (glutamate ionotropic receptor AMPA type subunit 3): EXP from CTD PMID:15264227
- GSX2 (GS homeobox 2): EXP from CTD PMID:11796754
- HSF1 (heat shock transcription factor 1): EXP from CTD PMID:24256636
- INA (internexin neuronal intermediate filament protein alpha): EXP from CTD PMID:11796754
- JAK3 (Janus kinase 3): EXP from CTD PMID:11796754
- JUND (JunD proto-oncogene, AP-1 transcription factor subunit): EXP from CTD PMID:11796754
- KIF1A (kinesin family member 1A): IAGP from ClinVar PMID:25741868
- KIF3C (kinesin family member 3C): EXP from CTD PMID:11796754
- KIF5A (kinesin family member 5A): ISO PMID:23006449
- KIF5C (kinesin family member 5C): ISO PMID:23006449
- LAT (linker for activation of T cells): EXP from CTD PMID:11796754
- LDLR (low density lipoprotein receptor): EXP from CTD PMID:11796754
- MT1X (metallothionein 1X): ISO from CTD PMID:24163136
- NEFH (neurofilament heavy chain): EXP from CTD; IAGP from OMIM; IAGP from ClinVar PMID:17576681; 1 more
- NEK1 (NIMA related kinase 1): IAGP from ClinVar PMID:25741868
- OTOG (otogelin): EXP from CTD PMID:11796754
- PDGFA (platelet derived growth factor subunit A): EXP from CTD PMID:11796754
- PENK (proenkephalin): EXP from CTD PMID:11796754
- PON1 (paraoxonase 1): EXP from CTD PMID:17204329
- PRPH (peripherin): EXP from CTD | susceptibility, IAGP from OMIM
- RXRA (retinoid X receptor alpha): EXP from CTD PMID:11796754
- SELPLG (selectin P ligand): EXP from CTD PMID:11796754
- SERPINA3 (serpin family A member 3): ISO from CTD PMID:11796754
- SHC1 (SHC adaptor protein 1): EXP from CTD PMID:11796754
- SIX2 (SIX homeobox 2): EXP from CTD PMID:11796754
- SNAI1 (snail family transcriptional repressor 1): EXP from CTD PMID:11796754
- SOD1 (superoxide dismutase 1): EXP from CTD PMID:10764647; IAGP from ClinVar; IAGP from OMIM; 53 more
- TARDBP (TAR DNA binding protein): EXP from CTD PMID:24477737; IAGP from ClinVar; IAGP from ClinVar PMID:19411082
- TIAM1 (TIAM Rac1 associated GEF 1): EXP from CTD PMID:11796754
- TLE3 (TLE family member 3, transcriptional corepressor): EXP from CTD PMID:11796754
- TMSB4X (thymosin beta 4 X-linked): EXP from CTD PMID:11796754
- TNF (tumor necrosis factor): EXP from CTD PMID:11796754
- UNC13A (unc-13 homolog A): IAGP from ClinVar PMID:25741868
- VAPB (VAMP associated protein B and C): IAGP from ClinVar
- VIM (vimentin): EXP from CTD PMID:11796754
- WNT7A (Wnt family member 7A): EXP from CTD PMID:11796754
- XIAP (X-linked inhibitor of apoptosis): EXP from CTD PMID:11796754

Genes annotated directly: ISS from MouseDO (4):
- VEGFA (vascular endothelial growth factor A)
- SOD2 (superoxide dismutase 2)
- VPS54 (VPS54 subunit of GARP complex)
- SNCG (synuclein gamma)

Identifier: DOID:0060193
Synonyms: ALS1; amyotrophic lateral sclerosis 1; FALS
Parent terms: is a autosomal dominant disease; is a autosomal recessive disease; is a amyotrophic lateral sclerosis
